Compound: GT-2016
Species: Homo sapiens
Database: Probes & Drugs

Targets (4):
- HRH1 (histamine receptor H1): biochemical pActivity 5.59
- HRH2 (histamine receptor H2): biochemical pActivity 5.14
- HRH3 (histamine receptor H3): biochemical pActivity 6.58
- HRH4 (histamine receptor H4): biochemical pActivity 6.13
